Organism: Canis lupus familiaris
Source: Gene Ontology annotations
Aspect: biological process
Evidence codes: IEA electronic annotation

Genes annotated directly (1):
- S100A9 (S100 calcium binding protein A9): involved in, IEA

GO term: regulation of integrin biosynthetic process
Any process that modulates the frequency, rate or extent of the chemical reactions and pathways resulting in the formation of integrins.
Identifier: GO:0045113
Synonyms: regulation of integrin anabolism; regulation of integrin biosynthesis; regulation of integrin formation; regulation of integrin synthesis
Parent terms: is a regulation of macromolecule biosynthetic process
Regulates: regulates integrin biosynthetic process
